acetylcholine receptor regulator activity
Danio rerio, Gene Ontology annotations

Interacting (directly or indirectly) with acetylcholine receptors such that the proportion of receptors in the active form is changed.

Identifier: GO:0030548
Parent terms: is a neurotransmitter receptor regulator activity
Child terms with annotated genes: acetylcholine receptor inhibitor activity (1)
Aspect: molecular function
Evidence codes: IBA biological aspect of ancestor; IEA electronic annotation

Genes annotated directly (3):
- tmem35a (transmembrane protein 35A): enables, IBA
- lypd6b (LY6/PLAUR domain containing 6B): enables, IEA; IBA
- lypd6 (LY6/PLAUR domain containing 6): enables, IEA
